Organism: Homo sapiens
Source: Harmonizome dataset GeneSigDB Published Gene Signatures
Set type: PubMedID
Association: gene-PubMedID associations by PubMedID of publication reporting gene signature
Measurement: association by data aggregation

Genes (17):
BMP7, MTERF4, HLA-DPA1, ICAM2, GSS, CX3CR1, NR3C1, SLC23A2, CD9, FBP1, ADK, IFNG, KIT, SMAD4, RMP64, SMAD5, SLC2A3

Set: 15170602-Table3
Study: PMID:15170602
Link: http://genesigdb.org/genesigdb/signaturedetail.jsp?signatureId=15170602-Table3
